Organism: Mus musculus
Source: Gene Ontology annotations
Aspect: biological process
Evidence codes: IEA electronic annotation; IGI genetic interaction; IMP mutant phenotype; ISO sequence orthology

Genes annotated directly (7):
- Ada (adenosine deaminase): involved in, ISO; IEA
- Adrm1 (adhesion regulating molecule 1 26S proteasome ubiquitin receptor): involved in, IMP PMID:21048919
- Clptm1 (cleft lip and palate associated transmembrane protein 1): involved in, IMP PMID:9218588
- Foxn1 (forkhead box N1): acts upstream of or within, IMP PMID:22072979
- Sos1 (SOS Ras/Rac guanine nucleotide exchange factor 1): acts upstream of or within, IGI with Sos2 PMID:24043312 | involved in, IEA
- Sos2 (SOS Ras/Rho guanine nucleotide exchange factor 2): acts upstream of or within, IGI with Sos1 PMID:24043312 | involved in, IEA
- Zeb1 (zinc finger E-box binding homeobox 1): acts upstream of or within, IMP (occurs in thymus; regulates T cell differentiation in thymus) PMID:9126927; IMP (occurs in thymus; regulates T cell differentiation in thymus) PMID:9389660

Shown not to apply (2):
- Ankle1 (ankyrin repeat and LEM domain containing 1): involved in, IMP PMID:27010503
- Lgals9 (lectin, galactose binding, soluble 9): involved in, IMP PMID:25065622

Further genes annotated to more specific terms (22):
- Adam8 (a disintegrin and metallopeptidase domain 8)
- Bmp4 (bone morphogenetic protein 4)
- Cdkn2a (cyclin dependent kinase inhibitor 2A)
- Egr3 (early growth response 3)
- Erbb2 (erb-b2 receptor tyrosine kinase 2)
- Foxj1 (forkhead box J1)
- Ihh (Indian hedgehog)
- Il2rg (interleukin 2 receptor, gamma chain)
- Il7r (interleukin 7 receptor)
- Nfkbid (nuclear factor of kappa light polypeptide gene enhancer in B cells inhibitor, delta)
- Ptpn2 (protein tyrosine phosphatase, non-receptor type 2)
- Rag2 (recombination activating gene 2)
- Rasgrp1 (RAS guanyl releasing protein 1)
- Shh (sonic hedgehog signaling molecule)
- Skint1 (selection and upkeep of intraepithelial T cells 1)
- Tespa1 (thymocyte expressed, positive selection associated 1)
- Tmem131l (transmembrane 131 like)
- Tox (thymocyte selection-associated high mobility group box)
- Vnn1 (vanin 1)
- Zc3h8 (zinc finger CCCH type containing 8)
- Zfp608 (zinc finger protein 608)
- Zfp609 (zinc finger protein 609)

GO term: regulation of T cell differentiation in thymus
Any process that modulates the frequency, rate or extent of T cell differentiation in the thymus.
Identifier: GO:0033081
Synonyms: regulation of thymic T cell differentiation; regulation of thymocyte cell differentiation; regulation of thymocyte differentiation
Parent terms: is a regulation of T cell differentiation
Regulates: regulates T cell differentiation in thymus
Child terms with annotated genes: negative regulation of T cell differentiation in thymus (11); positive regulation of T cell differentiation in thymus (12); regulation of positive thymic T cell selection (3)
